# hsa-miR-4749-3p

Organism: Homo sapiens
Source: DIANA-TarBase v9

Targets supported by qCLASH (1):
HIC1
